CHL1 (Homo sapiens): relations recorded in MSigDB transcription factor motif sets

CHL1 has its expression controlled by EBF2; FOXO4; LEF1; MAZ; NRF1; RFX1; SOX9; TCF3; VSX1; ZEB1.